Organism: Homo sapiens
Source: miEAA, miRPathDB GO Biological process mature

microRNAs (80):
- hsa-miR-449a
- hsa-miR-92a-1-5p
- hsa-miR-155-5p
- hsa-miR-152-3p
- hsa-miR-6825-3p
- hsa-miR-29b-3p
- hsa-miR-31-5p
- hsa-miR-519a-3p
- hsa-miR-30b-5p
- hsa-miR-3659
- hsa-miR-200b-3p
- hsa-miR-221-3p
- hsa-miR-140-5p
- hsa-miR-21-5p
- hsa-miR-451a
- hsa-miR-7159-5p
- hsa-miR-16-5p
- hsa-miR-125a-5p
- hsa-miR-204-5p
- hsa-miR-10b-5p
- hsa-miR-34b-5p
- hsa-miR-19a-3p
- hsa-miR-19b-3p
- hsa-miR-429
- hsa-miR-15a-5p
- hsa-miR-203a-3p
- hsa-miR-128-3p
- hsa-miR-495-3p
- hsa-miR-1471
- hsa-miR-148a-3p
- hsa-miR-218-5p
- hsa-miR-212-3p
- hsa-miR-130b-3p
- hsa-miR-200c-3p
- hsa-miR-128-1-5p
- hsa-miR-101-3p
- hsa-miR-125b-1-3p
- hsa-miR-503-3p
- hsa-miR-155-3p
- hsa-miR-1181
- hsa-miR-22-3p
- hsa-miR-182-5p
- hsa-miR-30c-5p
- hsa-miR-106a-5p
- hsa-miR-524-5p
- hsa-miR-1-3p
- hsa-miR-29a-3p
- hsa-miR-135a-5p
- hsa-miR-6740-5p
- hsa-miR-199a-5p
- hsa-miR-590-5p
- hsa-miR-497-5p
- hsa-miR-130a-3p
- hsa-miR-9-5p
- hsa-miR-518c-3p
- hsa-miR-206
- hsa-miR-205-5p
- hsa-miR-195-5p
- hsa-miR-34a-5p
- hsa-miR-8089
- hsa-miR-125b-5p
- hsa-miR-27a-3p
- hsa-miR-200a-3p
- hsa-miR-3065-5p
- hsa-miR-15b-5p
- hsa-miR-128-2-5p
- hsa-miR-6749-5p
- hsa-miR-23a-3p
- hsa-miR-138-5p
- hsa-miR-181a-5p
- hsa-miR-144-3p
- hsa-miR-34a-3p
- hsa-miR-145-5p
- hsa-miR-5003-5p
- hsa-miR-146a-5p
- hsa-miR-34c-5p
- hsa-miR-487b-3p
- hsa-miR-223-3p
- hsa-miR-5688
- hsa-miR-519c-3p

microRNA set: negative regulation of cell population proliferation
